Factor: Sfmbt2 (Scm-like with four mbt domains 2)
Species: Mus musculus
Database: ChIP-Atlas target genes
Method: ChIP-seq peaks within 5 kb of the transcription start site, averaged over public experiments; at most 1,000 genes are listed

Genes ranked by mean peak score (57):
Cldn34d Brox Aida Tcstv3 Tmem125 Vmn1r2 Tex53 Asmt Rbmyf6 Vmn1r238 Alyreffm8 Alyreffm7 Alyreffm6 Duxf4 Bod1 Or10u3 Gm10310 Or14j8 Or2d3 Gm13285 Gm13279 Gm13278 Gm13275 Or10u4 Gm13286
Gm13271 Dux Sfi1 Fbxl18 Gm51573 Gm13283 Galnt12 Ulbp3 Fcgr3 Gm51598 Nkap Eif4enif1 Gm2832 Potefam3a Sspn Cimip5 Slc35d2 Or8g32 Speer4e1 Obp2b H2al1k Gm14625 Pate7 Defb7 Zeb1
Pck1 Tmem181a Arpin Or6c2b Hjurp A730008H23Rik Spata31e2
